cardiogenic plate morphogenesis
Canis lupus familiaris, Gene Ontology annotations

The process in which the anatomical structures of the cardiogenic plate are generated and organized. The cardiogenic plate is the first recognizable structure derived from the heart field.

Identifier: GO:0003142
Synonyms: cardiac crescent morphogenesis
Parent terms: is a anatomical structure morphogenesis; part of heart morphogenesis
Aspect: biological process
Evidence codes: IEA electronic annotation

Genes annotated directly (1):
- SOX17 (SRY-box transcription factor 17): involved in, IEA
